defense response to bacterium (GO:0042742)
Caenorhabditis elegans, WormEnrichr library Coexpression Predicted GO Biological Process 2018

Set type: genes predicted for the term from their co-expression with genes already linked to it

Genes (136):
aagr-1, ace-2, acl-12, acl-7, asm-2, asp-3, asp-5, asp-6, avr-15, B0303.11, bar-1, C18B2.4, C26B9.5, C31H5.6, C38H2.2, camt-1, cat-4, catp-7, ccch-1, ceh-18, clc-1, clp-4, cpna-1, cpr-3, cpz-2,
ctl-2, ctsa-1.2, cyp-33C7, cyp-34A9, daf-22, dhs-28, dlk-1, egl-15, egl-44, egl-8, ets-4, ets-9, exc-5, F21D12.3, F25E2.3, F26A3.4, F35C8.5, F54D1.6, F56F10.1, faah-1, fat-6, fbl-1, fbxl-1, fshr-1, gba-1,
gcp-2.1, gid-2, glc-1, gob-1, got-1.2, gpa-17, gpd-3, gtl-1, hif-1, hlh-11, inx-16, jun-1, K07E3.4, kcc-2, kgb-1, kin-1, kin-2, kin-29, klf-1, lfe-2, lgmn-1, lin-18, mans-2, mdl-1, mpk-2,
mrp-1, msi-1, ncr-1, nhr-8, nhr-80, nhx-4, nkb-3, nlp-40, npr-28, nspg-6, pah-1, pbo-4, pcp-1, pde-4, pept-3, pgp-3, pmt-1, ppm-2, pqm-1, prx-13, pxl-1, R07E3.1, R09F10.1, R11F4.1, ras-1,
saeg-1, sek-4, sma-10, sma-4, sma-5, smp-2, snf-3, soc-2, spp-1, spp-5, srp-6, sta-2, sulp-7, sulp-8, swt-1, syx-2, T19D12.4, tat-2, tax-6, tpa-1, trak-1, unc-14, unc-43, vha-20, vha-6,
vhp-1, Y105C5A.24, Y32F6A.4, Y32F6A.5, Y32F6B.1, Y47G6A.5, Y51A2D.13, Y51B9A.9, Y70G10A.3, zipt-2.1, ZK550.6
